GO term: histidine phosphotransfer kinase activity
Species: Aspergillus nidulans FGSC A4
Database: Gene Ontology annotations
Description: Serves as a phospho-His intermediate enabling the transfer of phospho group between a hybrid kinase and a response regulator.
Identifier: GO:0009927
Parent terms: is a protein kinase activity; is a molecular transducer activity
Aspect: molecular function
Evidence codes: IBA biological aspect of ancestor; IDA direct assay; IEA electronic annotation

Genes annotated directly (2):
- ypdA (protein ypdA): enables, IDA PMID:17928704; IBA; IEA
- tcsB (putative sensor histidine kinase/response regulator TcsB/Sln1): enables, IEA

Genes annotated directly: enables, IBA (8):
- ANIA_02363 (protein hk-8-6)
- ANIA_03102 (protein phkA)
- ANIA_03214 (protein hk-8-5)
- ANIA_04113 (protein hk-8-2)
- ANIA_04447 (protein hk-9)
- ANIA_06820 (protein hk-8-3)
- ANIA_09048 (protein hk-8-7)
- pkhB (protein phkB)
